Organism: Homo sapiens
Source: Human Phenotype Ontology gene annotations

Genes with this phenotype in their diseases (1):
- DHCR24 (24-dehydrocholesterol reductase): desmosterolosis (OMIM:602398, 10/10)

Phenotype: Elevated circulating desmosterol concentration
Concentration of desmosterol in the blood circulation above the upper limit of normal.
Identifier: HP:0034937
Parent terms: is a Abnormal circulating cholesterol concentration
